# MAZ

Organism: Homo sapiens
Source: miEAA, NPInter precursor

microRNAs (5):
- hsa-mir-222
- hsa-mir-24-1
- hsa-mir-6807
- hsa-mir-29c
- hsa-mir-421
